CACCC-binding factor
Homo sapiens, Harmonizome dataset MotifMap Predicted Transcription Factor Targets

Set type: transcription factor
Association: target gene-transcription factor associations predicted using known transcription factor binding site motifs
Measurement: association by computational motif search

Genes (35):
AMD1, ARHGAP23, CARMIL2, EPHB2, ESRP1, EXOC6, FAM110D, FAM43B, FOXI1, FPGS, GNAI2, HAS3, HBB, IDH3G, LMBR1L, LRRC45, MAFF, MAP1A, MAP1B, MCRS1, MID2, MIR4732, NIPAL3, PLEKHN1, PMFBP1,
RARA, RARG, SCARNA11, SETD5, SNX21, STX12, SUPT20H, TMEM63B, VPS37D, ZFAND2B
